# ZNF442 (zinc finger protein 442)

Organism: Homo sapiens
Source: ChEA3 tissue library, muscle
Content: genes co-expressed with the factor in samples of this tissue

Co-expressed genes (300):
SMG1P1, NPIPB4, TATDN1P1, MARK2P8, SMG1, LRRTM2, RP11-157K17.5, INO80D, RP11-631M6.3, ARIH1, MPV17L, RP11-182I10.2, RP11-420A21.1, ADGB, RP1-168P16.3, SPMIP2, TRAF3IP3, RP11-571F15.2, SMG1P3, RP11-351O1.4, AC092881.1, RPL21P123, RP11-453N18.1, AMZ2P2, TAC4,
LHFPL5, RP11-629O1.3, NPIPB5, SLC11A1, AKAP13, ATXN7, HYCC2, RPS20P22, DIP2C-AS1, ZNF331, RAD17P2, CARINH, AL596220.1, RP11-2H8.4, CR1, RPS15AP16, DENND3, TMEM33, DENND4A, HLA-DPB2, PTPRE, RP11-117N2.2, CYP4F3, EXOSC6, CCNJP2,
AC002543.2, TCF7, AC079753.4, ITGAX, CFLAR, MDM4, ZNF460, NFATC2, KIAA0825, SMIM35, SYNE1, NAIP, RPS20P31, JMJD1C, SIRPB2, SORL1, RPS16P5, RP11-157L3.11, MUC21, RP11-99A14.1, IFNK, DOCK8, NPL, ADGRE2, RPL36AP33,
LRRK2, GPR83, SLA, RP11-484L7.2, AP000769.1, RNF113B, PCNX1, GPR18, ZNF814, SUMO2P8, RASGEF1B, LILRA6, BMS1P1, RPL35AP32, RP11-114M5.1, SDS, MYO1G, RP11-274B21.1, MYO1F, GPATCH2L, KMT2C, C5AR1, CSF3R, TNS4, TET2,
LETM2, AC016549.1, AP3B2, RP11-120K18.3, ACSM6, APOBEC3A, KLKP1, CD300E, FCGR2B, RP11-225N10.3, ARID1B, RP11-15J10.8, SMCHD1, AC002400.1, ZBTB20, ETF1P2, TPRKBP2, CYTH4, GS1-124K5.2, F2RL3, GPR132, RC3H1, AGO3, ESR2, PTPRC,
CHD1, RP11-44D5.1, IL1R2, RP11-792A8.3, RP1-261D10.1, MLANA, STEAP4, RP5-1021I20.4, HAL, POLR2J3, LILRA5, SLC25A37, RPS20P15, RP1-229K20.5, TAF1, ASH1L, EIF4EP1, GLULP5, VPS26BP1, RP11-9J18.1, ANKRD44, HOOK3, BAZ2B, ARHGAP26, PLEKHM1P1,
RP1-229K20.8, ADGRG3, FCRL1, RWDD4P1, RP11-568K15.1, OSM, IL18RAP, TREML5P, MKLN1, SUZ12P1, ANKRD12, FCAR, CHD2, AK3P5, REL, CEACAM4, ANKLE1, NFAT5, ATP6V0E1P1, RP11-437B10.1, LYST, RNF149, BRAF, AC000367.1, SPDYE16,
H2AZP4, RP11-354B3.1, EPC1, SMG1P4, GANC, RLIMP1, RP11-381O7.3, ALOX5, MTMR7, CLEC7A, RP1-229K20.9, RP11-848G14.5, SAMSN1, RIF1, PHC3, MPIG6B, ZNF587B, QRSL1P3, TIGD1, SLC10A1, LRCH3, ZNF782, TAS2R64P, RP11-391L3.5, HCLS1,
ZNF207, RP11-462B18.1, KMT2E, CD160, FNIP2, TLR2, SNRK, TAS2R30, LILRB3, SNX29P2, MTCYBP11, ELF2, RPL7L1P3, SLED1, BEST1, MTND5P24, FANCC, RP11-665C16.1, RP11-1023L17.1, LRRC37B, HMBOX1, ADAM32, MGAM, ZNF415P1, NCOR1,
RP11-345I18.4, SNRPGP18, ADCY10P1, RALGAPA1, BCLAF3, CLEC4E, MAP3K2, HAPSTR1, MTND4P22, TPRXL, PFN1P2, DGKG, PCDHGA8, KANSL1, ATAD2B, SMG1P7, UBN2, CTD-2146O16.1, ZNF233, GCNT7, USP3, ZNF552, UBE2L2, GPR141, MFSD1P1,
MCL1, TREML4, ERVFRD-1, RGPD5, TMEM14EP, ZNF407, N4BP2L2, RP11-252A24.2, AC008914.1, ZNF529, LIPN, FBXL20, LCP2, VPS13B, ZNF264, TREM1, PHYKPL, SPATA31G1, AC008984.7, LAT2, RICTOR, RALGAPA2, MED28, RAB21, APOLD1,
ELMO1, POLR2J2, OCLN, ELK4, KCNJ13, NONOP2, DLEU1, HSH2D, RRN3P3, RPL23AP23, RORA, C9orf72, INPP5B, PUS10, INTS6, VPS13D, HSPBAP1, RP1-21O18.3, THADA, RNF169, RP1-179N16.3, BMS1P17, ZNF891, LINS1, ANGPT2
